Organism: Canis lupus familiaris
Source: Gene Ontology annotations
Aspect: biological process
Evidence codes: IEA electronic annotation

Genes annotated directly (2):
- ABCC11 (ATP binding cassette subfamily C member 11): involved in, IEA
- ABCC5 (ATP binding cassette subfamily C member 5): involved in, IEA

Further genes annotated to more specific terms (28):
- A0A8I3Q5C3
- ABCC6 (ATP binding cassette subfamily C member 6)
- CALHM1 (calcium homeostasis modulator 1)
- CALHM3 (calcium homeostasis modulator 3)
- CALHM4 (calcium homeostasis modulator family member 4)
- CALHM5 (calcium homeostasis modulator family member 5)
- CALHM6 (calcium homeostasis modulator family member 6)
- LOC490131 (calcium-binding mitochondrial carrier protein SCaMC-1-like)
- LRRC8A (leucine rich repeat containing 8 VRAC subunit A)
- LRRC8E (leucine rich repeat containing 8 VRAC subunit E)
- PANX1 (pannexin 1)
- SHOC2 (SHOC2 leucine rich repeat scaffold protein)
- SLC17A9 (solute carrier family 17 member 9)
- SLC25A17 (solute carrier family 25 member 17)
- SLC25A23 (solute carrier family 25 member 23)
- SLC25A31 (solute carrier family 25 member 31)
- SLC25A4 (solute carrier family 25 member 4)
- SLC25A41 (solute carrier family 25 member 41)
- SLC25A42 (solute carrier family 25 member 42)
- SLC25A47 (solute carrier family 25 member 47)
- SLC25A5 (solute carrier family 25 member 5)
- SLC25A51 (solute carrier family 25 member 51)
- SLC25A53 (solute carrier family 25 member 53)
- SLC25A6 (solute carrier family 25 member 6)
- SLC35B1 (solute carrier family 35 member B1)
- SLC35B2 (solute carrier family 35 member B2)
- SLC35B3 (solute carrier family 35 member B3)
- SLC46A2 (solute carrier family 46 member 2)

GO term: purine nucleotide transport
The directed movement of a purine nucleotide, any compound consisting of a purine nucleoside esterified with (ortho)phosphate, into, out of or within a cell.
Identifier: GO:0015865
Parent terms: is a nucleotide transport
Child terms with annotated genes: guanine nucleotide transport (6); purine ribonucleotide transport (26); adenine nucleotide transport (29)
